Decreased Length Of Long Bones MP:0004686
Mus musculus, Enrichr library MGI Mammalian Phenotype Level 4 2024

Set type: genes associated with a phenotype
Resource: http://www.informatics.jax.org/

Genes (98):
Acan, Acp5, Adamts10, Adamts17, Adamtsl2, Aff3, Arsb, B3glct, Bbs5, Bbx, Cbs, Cdkn1c, Chst11, Cilk1, Col11a1, Col1a1, Col27a1, Col2a1, Creb3l2, Crtap, Csf1, Csf1r, Ddr2, Drg2, Egr2,
Esr1, Evc, Fbn1, Fgfr3, Fgfrl1, Fig4, Flnb, Fos, Gdf5, Ghr, Gpc6, Gusb, H13, Hapln1, Hsd17b7, Hspg2, Ifitm5, Ift172, Ift80, Ihh, Irf6, Itgb1bp1, Kdm6b, Lep, Ltbp3,
Mir140, Mitf, Mks1, Mmp14, Mmp2, Mmp9, Nabp2, Nipbl, Nppc, Npr2, Nsun2, P3h1, Papss2, Phex, Pkdcc, Poc1a, Prickle1, Prkar1a, Pkd1, Pth1r, Pthlh, Pth, Ror2, Rpl38, Rps6ka3,
Runx2, Runx3, Sfrp2, Sh3pxd2b, Sik3, Slc10a7, Slc26a2, Slc35a3, Slc35d1, Slc38a10, Slc39a14, Slc4a4, Slc6a3, Smpd3, Spry2, Src, Sumf1, Thra, Tnfsf11, Traf6, Trps1, Wnt9a, Zeb1
